chondrodysplasia-pseudohermaphroditism syndrome
Mus musculus, Rat Genome Database disease ontology annotations

A syndrome characterized by the clinical features of 46,XY complete gonadal dysgenesis in association with severe dwarfism with generalized chondrodysplasia.

Identifier: DOID:0060644
Synonyms: chondrodysplasia-disorder of sex development syndrome; chondrodysplasia pseudohermaphrodism syndrome; HHAT-RELATED CONDITION; Nivelon-Nivelon-Mabille syndrome; NNMS; pseudohermaphrodism and chondrodysplasia
Parent terms: is a syndrome; is a osteochondrodysplasia; is a 46, XY Disorders of Sex Development
Evidence codes: IAGP association of genotype and phenotype; ISO sequence orthology

Genes annotated directly (1):
- Hhat (hedgehog acyltransferase): IAGP from MouseDO; ISO from OMIM; ISO from ClinVar PMID:25741868
